Increased total bilirubin
Homo sapiens, Human Phenotype Ontology gene annotations

Increased concentration of total (conjugated and unconjugated) bilirubin in the blood.

Identifier: HP:0003573
Synonyms: High bili total; Increased bilirubin
Parent terms: is a Hyperbilirubinemia

Genes with this phenotype in their diseases (17):
- ALG8 (ALG8 alpha-1,3-glucosyltransferase): Isolated polycystic liver disease (ORPHA:2924, occasional)
- CPT2 (carnitine palmitoyltransferase 2): carnitine palmitoyl transferase II deficiency, neonatal form (OMIM:608836)
- DCDC2 (doublecortin domain containing 2): Senior-Boichis syndrome (ORPHA:84081, frequent)
- KCNN4 (potassium calcium-activated channel subfamily N member 4): Dehydrated hereditary stomatocytosis (ORPHA:3202, frequent)
- KLF1 (KLF transcription factor 1): congenital dyserythropoietic anemia type IVb (OMIM:620969, 8/8)
- LIPT1 (lipoyltransferase 1): lipoyl transferase 1 deficiency (OMIM:616299)
- LRP5 (LDL receptor related protein 5): Isolated polycystic liver disease (ORPHA:2924, occasional)
- MYO5B (myosin VB): cholestasis, progressive familial intrahepatic, 10 (OMIM:619868, 5/5)
- PFKM (phosphofructokinase, muscle): glycogen storage disease VII (OMIM:232800, 3/3)
- PIEZO1 (piezo type mechanosensitive ion channel component 1 (Er blood group)): Dehydrated hereditary stomatocytosis (ORPHA:3202, frequent)
- POLG2 (DNA polymerase gamma 2, accessory subunit): mitochondrial DNA depletion syndrome 16 (hepatic type) (OMIM:618528, 1/1)
- PRF1 (perforin 1): familial hemophagocytic lymphohistiocytosis 2 (OMIM:603553, 1/1)
- PRKCSH (PRKCSH beta subunit of glucosidase II): Isolated polycystic liver disease (ORPHA:2924, occasional); polycystic liver disease 1 (OMIM:174050)
- SEC63 (SEC63 protein translocation regulator): Isolated polycystic liver disease (ORPHA:2924, occasional)
- SLC4A1 (solute carrier family 4 member 1 (Diego blood group)): Dehydrated hereditary stomatocytosis (ORPHA:3202, frequent)
- TMEM67 (transmembrane protein 67): Senior-Boichis syndrome (ORPHA:84081, frequent)
- WDR83OS (WD repeat domain 83 opposite strand): neurodevelopmental disorder with variable familial hypercholanemia (OMIM:621016, 1/13)
